Organism: Mus musculus
Source: DIANA-TarBase v9

Targets supported by HITS-CLIP (358):
Aak1, Aass, Abca3, Abcb4, Abcd3, Abhd14b, Abhd2, Aco1, Acot7, Acsl1, Actn1, Adam15, Adgra3, Adgre1, Adgrl2, Adhfe1, Adipor2, Adpgk, Aen, Aff4, Akr1c6, Aldh1l1, Aldh4a1, Aldh5a1, Alg10,
Ap1g1, Api5, Apob, Appbp2, Aqp1, Arel1, Arhgap35, Arid1a, Arrdc3, Asxl1, Atf1, Atf7ip, Atosa, Atp13a3, Atp1a1, Atp1b1, Atp6v1b2, Atp7a, B3gnt3, Bahd1, Bltp1, Bltp2, C1s1, C2cd2, Calcrl,
Capn7, Capza2, Casp9, Ccnt2, Cct7, Cd151, Cd302, Cd81, Cd93, Cdh2, Cdk11b, Cdk6, Cdkal1, Ces1f, Ces1g, Champ1, Cldn1, Cltc, Cluh, Cnbp, Cnnm4, Col6a2, Corin, Cpb2, Cpeb2,
Cpne1, Cpox, Cps1, Cpsf3, Cramp1, Cs, Csnk1g1, Cyfip1, Cyp2a12, Cyp7a1, D5Ertd579e, Dag1, Ddx5, Dgkz, Dhrs3, Dhx35, Dhx9, Dicer1, Dipk1a, Dnajc16, Dnmt3a, Dpyd, Dsp, Dstn, Ebp,
Ecpas, Eif2ak4, Eif4g3, Elf2, Emp3, Epas1, Epor, Eps15l1, Erg28, Evi2a, Eya1, Fah, Fam107b, Fam199x, Fam3c, Far1, Fgg, Fhip2a, Fli1, Flnc, Fosl2, Foxq1, Fzd5, G3bp2, Galk2,
Galnt2, Gapvd1, Gckr, Gjb2, Glg1, Glyctk, Gnaq, Golph3, Gpd1, Gpi1, Gpt2, Gss, Guf1, Hars2, Hbp1, Hdlbp, Hectd1, Herc1, Hgs, Hip1, Hipk2, Hmgcs1, Hnrnpul2, Hsbp1, Hsd3b7,
Hspa4, Hspa5, Ibtk, Igf1, Igsf9b, Il6ra, Inmt, Insig2, Ipo7, Iyd, Kdm6a, Kif13a, Klf4, Klkb1, Kmt2e, Kpna1, Krit1, Lamp1, Lamp2, Larp4b, Ldb3, Lgals9, Lifr, Lin7c, Llgl2,
Lman1, Lman2, Lnpk, Lpar6, Lrrc47, Lyst, M6pr, Magt1, Mapre3, Marchf6, Mark3, Mars1, Mcm6, Med12, Mff, Mfsd1, Mocs1, Mrc1, Mrpl13, Mrpl36, Mtch2, Mtor, Mttp, Myo10, Myo18a,
Myo1c, Myo1d, Myom1, Nadk, Ncoa6, Ndufb11, Nek9, Nfx1, Nipbl, Nol6, Nptn, Nrdc, Nrep, Nsd3, Obscn, Osbpl1a, Osbpl8, Oxct1, P2rx4, Pak1, Pak2, Pals2, Paqr9, Pcx, Pdia3,
Pds5a, Peli1, Phka2, Picalm, Piezo1, Pigc, Pik3c2a, Pitpnb, Pklr, Plpp3, Polr2g, Ppfia1, Ppp2ca, Prdx4, Prox1, Prpf8, Psmd1, Ptch1, Ptov1, Pttg1ip, Pygl, Rab2a, Rabgap1, Rack1, Rad23b,
Raf1, Ralgapa2, Ranbp2, Rap1b, Rasip1, Rfwd3, Rlf, Rmdn1, Rnf103, Rnf149, Rnf44, Rps6ka3, Samtor, Saraf, Sars1, Sbk1, Scamp1, Septin7, Serpina3n, Serpinc1, Setd2, Skil, Slc16a10, Slc17a2, Slc19a2,
Slc26a1, Slc30a5, Slc30a7, Slc46a1, Slc5a3, Slc6a12, Slc9a7, Smarca2, Smg7, Smtn, Snx14, Socs3, Son, Sp3, Sppl3, Spry4, Sptbn1, Sqstm1, Srgap2, Srpk1, Srpra, Stag2, Stard7, Stat1, Stat3,
Stk38, Sun2, Supt16, Tacc2, Tardbp, Tbc1d30, Tcea1, Tex2, Tkt, Tln1, Tmem185a, Tmem258, Tmem63b, Tmem65, Tmem68, Tmem87b, Tmem9, Tmub2, Tnfrsf1a, Tnrc6b, Tob2, Tollip, Trim44, Trim8, Trip12,
Trpm7, Trub2, Tsc1, Tstd2, Ttc7b, Ttn, Tubgcp2, Txlnb, Uba3, Ubap2l, Ube4a, Ubr2, Ugcg, Uggt1, Ugt2b34, Uhrf2, Usp34, Vcpip1, Vegfb, Vps13b, Vps54, Wbp1l, Wdr5, Xkr9, Ylpm1,
Ypel5, Zbtb35, Zbtb43, Zeb1, Zfand3, Zfr, Zmiz1, Zswim8

Targets supported by HITS-CLIP, RNA-Seq (33):
- Ube3a (ubiquitin protein ligase E3A)
- Dennd4c (DENN domain containing 4C)
- Plekhg3 (pleckstrin homology and RhoGEF domain containing G3)
- Kntc1 (kinetochore associated 1)
- Rrad (Ras-related associated with diabetes)
- Prr14l (proline rich 14-like)
- Erlin1 (ER lipid raft associated 1)
- Adam19 (ADAM metallopeptidase domain 19)
- Zcchc2 (zinc finger, CCHC domain containing 2)
- Dennd4a (DENN domain containing 4A)
- Arhgap19 (Rho GTPase activating protein 19)
- Chd7 (chromodomain helicase DNA binding protein 7)
- Ndst1 (N-deacetylase/N-sulfotransferase (heparan glucosaminyl) 1)
- Cp (ceruloplasmin)
- Mn1 (Mn1 proto-oncogene, transcriptional regulator)
- Ogt (O-linked N-acetylglucosamine (GlcNAc) transferase (UDP-N-acetylglucosamine:polypeptide-N-acetylglucosaminyl transferase))
- Prob1 (proline rich basic protein 1)
- Plxna1 (plexin A1)
- Spaca6 (sperm acrosome associated 6)
- Man2a1 (mannosidase 2, alpha 1)
- Adi1 (acireductone dioxygenase 1)
- Abca9 (ATP-binding cassette, sub-family A member 9)
- Ctdspl2 (CTD small phosphatase like 2)
- Gclc (glutamate-cysteine ligase, catalytic subunit)
- Atp2b4 (ATPase, Ca++ transporting, plasma membrane 4)
- Acacb (acetyl-Coenzyme A carboxylase beta)
- Gtpbp2 (GTP binding protein 2)
- Angptl4 (angiopoietin-like 4)
- Tia1 (cytotoxic granule-associated RNA binding protein 1)
- Cdk16 (cyclin dependent kinase 16)
- Lrp1 (low density lipoprotein receptor-related protein 1)
- Pou2f1 (POU domain, class 2, transcription factor 1)
- Herc6 (hect domain and RLD 6)

Targets supported by HITS-CLIP, qCLASH (1):
- Dmxl1 (Dmx-like 1)

Targets supported by RNA-Seq (1146):
Tpm3-rs7, Aunip, Heph, Mettl25b, Ints6l, Bub1b, Slc29a2, Slc4a4, Bcl11a, Phldb2, Tle2, Zfp692, Hyls1, Baiap2, Cip2a, Fzd10, Tbx6, Ncapd2, Vsig10, Icosl, Ca6, Fanca, Nsd2, Frmd7, Kif5c,
Col22a1, Nr2c2, H2-T13, Tmx4, Cdk1, Slc22a17, Lhfpl2, Lin9, Sspo, Ubn2, 1700066M21Rik, Ankrd10, Phf11d, Lime1, Chd5, Maf, Zfand4, Pwwp2a, Tube1, Stxbp4, Kif21b, Plxna2, Prss50, Rwdd3, Dlg2,
Fbln1, Greb1l, Tnni2, Csf2ra, Dhx33, Atr, Akap19, Sapcd2, Rad54b, Slpi, Ttll9, Wrn, Abca1, Syn3, Sstr2, Exd1, Acrbp, Slc16a14, Hpdl, Phyhd1, Glis1, Abcc5, Zfp598, Angptl6, Rnf213,
Pcgf6, Apln, Col5a2, Sp4, Trim21, Plac8, Foxm1, Zfp14, Asic4, Klf9, Ifi202b, Fam167a, Col1a1, Pnisr, Begain, Mob1b, Fam186b, Kif5b, Tcf24, Tasor, Cdh24, Matn4, Klhdc8b, Rad54l, Aldh3a2,
Fbxo48, Sfmbt2, Ckap2, Enpp3, Abca5, Faah, Ca11, Ca9, Gk5, Arhgap21, Pm20d2, Dennd6b, Prdm1, Syngr2, Diras2, Wdr55, Nktr, Izumo4, Esco2, Adamts5, Csf1, Bcan, Bach2, Mmel1, Xpot,
Tmx3, Wdr93, Plppr3, Ssc5d, Acot2, Tincr, Hoxb5, Slc7a11, Hrob, Gm12258, Xrcc2, Lonrf1, Mastl, Atp5po, Lpin3, Sgcb, Mfn1, Hyou1, Ptpn13, Relch, Samd12, 4933427D14Rik, Pole, Bnc2, Acot4,
Lmnb2, Gchfr, mt-Atp6, Rmnd5a, Gm49322, Gen1, Smg1, Magi1, Adh7, Kif23, Mtfr2, Slc16a6, Ikbke, Minar2, Chek2, Ndc80, Syne2, Fads3, Dnase1l2, Wnt10b, Trim62, Gm50253, Xntrpc, Ap4e1, Lrrc32,
Cep295, Tmem198, Slfn8, Plk1, Ikzf4, Spag5, Shank1, Cks2, D030056L22Rik, Kazn, Fv1, Syngap1, Zgrf1, Bub1, Hyal1, Tmed5, Cep43, Kif20b, Ror1, Ppip5k1, Fam193b, Ticrr, Diaph3, Hhip, Zyg11b,
Rassf5, Gm42715, Mtx2, Gstt1, Slc25a23, Arl6ip1, Cdkn2c, Zfr2, Gm38431, Troap, Mmp13, Cep128, Eepd1, Srgap3, Fads1, Ciapin1, Lbp, Has3, Cdc45, Slc22a14, Extl1, Hdhd3, Hfe, Pak6, Satb2,
Spdl1, Zfp57, Melk, Adra2a, Ncam1, Kif20a, Galnt9, Hrk, Serpinb8, Igfbp5, H2-Q10, Sh3rf2, Rab15, Ero1a, Naa40, Zc3h6, Kalrn, Slc7a7, Trip13, Cftr, Sema6d, Txnip, Efs, Cercam, 1700109H08Rik,
Rttn, Psma8, Kif14, Helz2, Tmem86b, Gm49396, Tbx3, Ttf2, Zfp473, Ppm1k, Pigq, Cep192, Aasdh, Mki67, Soat2, Mmp3, Gm49405, Mex3a, Haus6, Lin54, Cacna1c, Lsp1, H2-Q7, Igdcc4, Resf1,
Acot11, Unc5b, Usp13, Nkx3-2, Lsm11, Rbpjl, Mecom, Smc2, Pkp1, Kbtbd6, Best1, Ostn, Cenpe, Aldh1l2, Ece2, Dkk3, Zbed3, Tagap1, Rab8b, Depdc1a, Ankrd16, Inha, Cald1, Ifi203, Lcat,
Tmem8b, Cenpm, Hsd17b14, Stil, Tmem121, Rasl11a, Sec31b, Cep164, Mdm4, Kifc5b, Cspg4b, Zbed6, Pcsk5, Plxna3, Nrip2, Pik3cb, Cacna1a, Creb3l1, Paqr3, Lsmem2, Atad2, Hlx, Sack1g, Ltbp4, Doc2g,
Zwilch, Gli2, Ccnb2, Prdm16, Abca8a, Otub2, Recql4, Lrrn3, Cox4i2, Mfap1a, Zfp945, Jade1, Zscan26, Tmem245, Ptchd4, Bmp2, Aggf1, Stard5, Cpeb1, Nrbp2, Gigyf1, Nup62, Cenpf, Coro2b, Cdsn,
Rad51ap1, Wdr62, Camk2n2, Cpap, Rfx5, Mgll, Slf2, Hr, Crip1, Ddb2, Gm20605, Prrx1, Fbln5, Ska3, Sgtb, Col4a5, Serpina3f, Otos, Bcl9, Prr33, Fam161b, Alms1, Fbxl13, Cyp1b1, C3,
Wee1, Sgo1, Sbf1, Fxyd1, Mid1ip1, Apobec3, Ly75, Rad51b, Serpinf1, 2810021J22Rik, Plekha1, Tcf19, G0s2, Bcor, Pkdrej, Dst, C4b, Dcbld2, Abhd1, Nnmt, Gas2l3, Epb41l2, Snapc4, Abcc10, Prkn,
Mmp23, Ric1, Kif18b, Cebpb, Cep57, Kif4, Mab21l3, Haspin, Foxd1, Pcdh8, Birc5, Depdc7, Otogl, Nuf2, Kif11, Ccdc15, Cys1, Proser3, Lctl, Ptx3, Pde1a, Serpina3m, Brip1, Igf2bp1, Slc7a5,
Whrn, Amer1, Serping1, Piga, Ptprd, Phf20l1, Unc13a, Mdk, Adam10, Trub1, Zdhhc21, Alpl, Gcfc2, Cenpi, Limch1, Srr, Magi3, Tubgcp6, Igfbp4, Gbp7, Crebzf, Ythdc2, Cyp2d22, Aurkb, Phka1,
Sema4a, Tmc4, Amt, Mns1, Fbxl16, Slc1a2, Nrxn2, Tnfsf11, Ank2, Cdc42ep1, Pclaf, Prex2, Dnd1, Slc43a2, Trim66, Rfx2, Fbn1, Cep152, Ppp1r9a, Rap1gap2, Col8a2, Angpt4, Rad51, Ppp4r4, Clasrp,
Enpp4, Gsdmd, Plxnc1, Prdm6, Carns1, Cdkn3, Tnc, Nuak2, Aspm, Wnt5a, Pask, Zfp74, G2e3, Dynlt1a, Eri2, Sema3c, Sack1d, 4930447C04Rik, Kcnc3, Rhno1, Nr1h3, Prune2, Cdr2l, Cdca2, Clcf1,
Lrrc8e, Fam185a, Cspp1, Casp4, Zfp36l2, Morc4, Ttc22, Mcph1, Rtp4, Fzd4, Mis18bp1, Lama1, Apol9a, Retreg3, Catsper2, Gm42957, Cgas, Ibsp, Adat1, Rtel1, Smc1b, Ddx43, Add3, Pcolce, Smoc1,
Rexo5, Col20a1, Efcab11, Ccn4, Acsm3, Lmbr1l, Fancd2, Acaa1b, Gpr63, Klhl12, B3gat2, Xaf1, Hhipl1, Ggt5, Dffa, Ctsw, Atf7ip2, Kcnb1, Cenpw, Cdc25b, Agrn, Rif1, Diaph2, Incenp, Mcm8,
Ak3, Bend6, Lmnb1, Slc25a40, Sned1, Grhl1, Fgf21, Zfp979, Dynlt2a2, Cbx5, Zfp612, Fign, Sft2d1, Knl1, Gm57854, Septin2, Zfp661, Kif15, Ccnb1, Plk4, Serpina3k, Nek2, Sorcs2, Ifi44, Chrd,
Eme1, Ccdc159, Tgfbr3l, Dtwd2, Cntnap3, E2f8, Galnt16, Rev3l, Suv39h1, 1700028J19Rik, Six4, Kcnt2, Ctso, Glp1r, Tenm2, Per3, Ccdc24, Exo1, Ttc14, Rnd1, Taf4, Dvl1, Far2, Pan2, Arhgef39,
4930563E22Rik, Zfp950, Zbtb46, Lgi4, Nlgn3, Slc9a8, Sclt1, Acox2, Dmc1, Gm49378, Notch1, Slc7a2, Brca1, Zfp961, Chrdl1, Chtf18, Aurka, Gm45234, Slc20a1, Clec16a, Myef2, Miip, Kifc2, Ramp1, Mphosph9,
Mef2b, Tap2, Galnt3, Capn1, Entr1, Rrp1b, Scx, Rai1, Pcsk4, Card10, Erbin, Eml5, Inhbe, Dennd2d, Cdca3, Pcdh11x, Col14a1, Alad, Tacc3, Asf1b, Clspn, Pimreg, Cxcl10, Etfbkmt, Ccsap,
C1qtnf1, Xndc1, Golm1, Stk17b, Inhbb, Cdc20, Ppp2r3a, Mat2a, Tcof1, Espl1, Npr3, Cpxm2, Mbnl3, Mybl1, Zfp970, Thg1l, Cfb, Niban3, Grep1, Top2a, Podnl1, Lonrf3, Phf19, Ttll3, Stau2,
Tfcp2l1, Erap1, Fam13c, Kctd14, Il18bp, Smc5, H3c3, Mxd3, Hp, Hspa13, Strbp, Cdc25c, Slc1a5, Arsi, Sh2d3c, Prr16, Icam1, Git1, Lgals4, Ncapg2, Rnf39, Pabir2, Nes, Kif22, Avil,
Fanci, Krt80, Pgap1, Gm42688, Dtx4, Bhlhe22, Il17rc, Abhd15, Fxyd3, Kcnip3, Hoxa9, Zfp760, Col1a2, Cdkn2b, Ctsl, Marchf9, Afap1, Zfp850, Brpf3, Kif2c, Amigo1, Opa3, Eln, Insyn1, Ndc1,
Snx32, Taf4b, Gbp6, Kctd6, Pidd1, Cfap74, Rsrp1, Klhdc8a, Erfe, Ptpru, Tmem120b, Ndor1, Prr11, Khdc4, Syne3, Cyp46a1, Nfatc4, 9430015G10Rik, 2810408A11Rik, Kcnk1, Polq, Trim12a, Tfpi, L1cam, Setdb2,
Scara5, Zfp41, Phf11c, Ahrr, Ulbp1, Shfl, Zcchc12, Slc25a28, Ckap2l, Cmklr1, Myo19, Adamts17, Spata1, Wdr90, Hinfp, Dop1b, Anln, Tpx2, Prpf38b, Racgap1, Slc17a9, Dtl, Tmppe, Atf2, Rnf223,
Zfp599, Rbm4b, Depdc1b, Ppm1j, Mdc1, Siah1a, Zfc3h1, Cenph, Gm20683, Cdca5, Gm28778, Tmem240, Chka, Slc2a4, Prr7, Prph, Arglu1, Kcnc1, Macrod1, Dgat2, A630001G21Rik, Naaladl1, Cenpq, Map1a, Simc1,
Ttc28, Slc25a16, Tedc1, Gm28035, Cenatac, Sh2d6, Traip, Slc30a2, Arhgap33, Fibcd1, C1ra, Atm, Abi3bp, Tor1b, Flt3l, B3galt2, Eprs1, Col4a6, Stmn1, Knstrn, Ankle1, Trim56, Cenpa, Cmtm4, Spc25,
Slc25a42, Pitx2, Tll1, Tnrc6c, Tenm4, Cracd, Lrp4, Ern1, Aftph, Ogn, Parp4, Ccnl2, Medag, Islr, Bora, Adamts10, Dnajb9, Sardh, Hmmr, Usp1, Dnhd1, Timm9, Lingo1, Edar, Tmod4,
Pax1, Dlgap5, Pif1, Zfp983, Ccdc77, Plcd3, Gpr162, Taf9b, Phf21b, Ormdl2, Sacs, Sh3tc2, Shcbp1, Ect2, Srek1, Dqx1, Brca2, Zfp971, Steep1, Atp1a2, Fpgt, Afap1l1, Arhgap11a, Plekhg4, Abcg4,
Axin2, Rbl1, Cubn, P2rx3, Rnf38, Mad2l1, Ccdc39, H2-Q4, Il3ra, Hltf, Hexd, Sgo2a, Serpina3c, Kifc1, Gga3, Kash5, Fndc5, Lrr1, Lgals3bp, Pkp4, Plcxd2, Nemp1, Zdhhc17, Rnf150, Prnd,
Nfxl1, Dync1li2, Cntrob, Kif24, Arhgap28, Slc25a27, Siah1b, Fbxo5, Urb1, Adamts12, Cep83, Prelp, Trim59, Ska1, Zdhhc2, Palb2, Nusap1, Nfatc2ip, Hspa1l, Gm45799, Chmp7, Cfap69, Lcorl, Catspere2, Six5,
Gid4, Pard3b, Ahr, Rin1, Cenpn, Gpr137b, Rslcan18, Gm14403, Ube2t, Dlk2, Ncapg, Akna, Ank1, Ccdc18, Slc6a9, Adgrg2, Ccdc9b, Mlip, Efcab7, Gm3604, Zeb2, Lrrc17, Cntrl, Gm50387, Dbf4,
Fsd1l, Gpc3, Celf1, Egfl8, Kif12, Entrep2, Golt1b, Asic3, Myh3, Gpr161, Nr6a1, Tbc1d31, Cenpu, Mcm10, Ephb2, Lamb2, Grin2d, Slc9a9, Pbk, Ajuba, Cep72, Oip5, Tmem123, Agbl2, Lck,
Hdac7, Ccna2, Iqgap3, Stard8, Ercc6l, Dennd11, Moxd1, Smc4, Adamts20, Syce2, Mboat1, Etl4, Szt2, Prc1, Sox11, Ncapd3, Tmem26, Foxf2, Plxnb1, Leng8, Nlrp2, Chi3l1, Mknk1, Ccdc85c, Pycr1,
Ipo11, Rhou, Rad18, Dclk2, Bicc1, Neurl4, B3galnt1, Qtrt2, Psmb9, Tmtc2, Cdc7, Thoc2l, Fam98b, Cnrip1, Gdf15, Dmtn, Pkmyt1, Peli2, Gnai1, Frk, Fmod, Cabp1, Amer2, Ccdc82, Ttk,
Cnot6l, Gfap, Rbms3, Dusp18, Cep55, Ece1, Lox, Rrm2, Pi15, Fam107a, Slc9a5, Gm14137, Plcxd1, Ccnf, Arhgap12, Fbn2, Wars1, Adam1a, Tub, Mtcp1, Fnbp4, Atf6, Cyp7b1, Fancb, Slc27a6,
Paxbp1, Pdgfra, Calhm6, Tph2, Adam23, 2810459M11Rik, Ccdc163, Gins1, Carmil3, Pdzd7, Rccd1, Ttll4, Nsl1, Ptar1, Six1, Wfs1, Ppp1r16b, Kif18a, Cenpp, Reep6, Camk2a, Mybl2, Spx, Spc24, Bard1,
Rtl9, Zcchc3, Zfp1007, Mnd1, Adgra2, Strip2, Rgs11, Gins3, Blm, Marchf3, Cbx7, Cenpl, Med1, Aspg, Heg1, AW554918, Dynlt2a1, Poln, Zfp955b, Acad10, Ube2c, Ebf3, Pfkfb1, Preb, Cdca8,
Ncaph, Dsn1, Adrb2, Firrm, Dclk1, Neil3, Tmpo, Khk, Wdfy1, Faim, Cep85, Ankrd52, Zfp708, Sox4, Sema3g, Ppp1r3b, Elovl3, Csmd3, Tox3, Otud4, Cep68, Adam11, 3425401B19Rik, Nxpe3, Stag3,
Cit, Vnn3, Parpbp, H2-Q6, Ptger1, Ltbp2, Gnao1, Kpna3, Gpr85, Bcap29, Pde5a, Plppr2, Reep4, Mis18a, L2hgdh, Gm28551, Eya4, Sparcl1, Rhbdl3, Neurl1b, Gxylt2

Targets supported by qCLASH (22):
Ccdc43, Cct2, Cry1, Eif3i, Fnbp1, Gnas, H3c6, Kdm5b, Pop4, Prpf3, Rbx1, Rps11, Sephs2, Sf3b4, Smarcc1, Srsf10, Tmem38b, Vars1, Virma, Xkrx, Zfp36, Zfp654

microRNA: mmu-miR-140-3p
